Gene set: histone ubiquitination (GO:0016574)
Species: Drosophila melanogaster
Database: FlyEnrichr library GO Biological Process GeneRIF Predicted zscore
Set type: genes predicted for the term from their co-expression with genes already linked to it

Genes (15):
mod(mdg4), JMJD6, atms, Tbp, esc, Sse, pch2, asun, Snr1, polo, Gen, Incenp, MRG15, Su(fu), sub
